Organism: Homo sapiens
Source: Gene Ontology annotations
Aspect: biological process
Evidence codes: IEA electronic annotation; ISS sequence or structural similarity

Genes annotated directly (2):
- ELOVL4 (ELOVL fatty acid elongase 4): involved in, IEA
- MIR30B (microRNA 30b): involved in, ISS

GO term: negative regulation of mini excitatory postsynaptic potential
Any process that decreases the frequency, rate or extent of mini excitatory postsynaptic potential. Mini excitatory postsynaptic potential is a process that leads to a temporary increase in postsynaptic potential due to the flow of positively charged ions into the postsynaptic cell, induced by the spontaneous release of a single vesicle of an excitatory neurotransmitter into the synapse.
Identifier: GO:0061886
Parent terms: is a regulation of mini excitatory postsynaptic potential; is a negative regulation of excitatory postsynaptic potential
Regulates: negatively regulates mini excitatory postsynaptic potential
